Organism: Saccharomyces cerevisiae S288C
Source: Gene Ontology annotations
Aspect: biological process
Evidence codes: IBA biological aspect of ancestor; IEA electronic annotation; IMP mutant phenotype; RCA reviewed computational analysis

Genes annotated directly (2):
- MET1 (uroporphyrinogen-III C-methyltransferase): involved in, IMP PMID:9003798; IEA; IBA; RCA
- MET8 (bifunctional precorrin-2 dehydrogenase/sirohydrochlorin ferrochelatase MET8): involved in, IMP PMID:9003798; IEA; IBA; RCA

GO term: siroheme biosynthetic process
The chemical reactions and pathways resulting in the formation of siroheme, a tetrahydroporphyrin with adjacent, reduced pyrrole rings.
Identifier: GO:0019354
Synonyms: sirohaem biosynthesis; sirohaem biosynthetic process; siroheme anabolism; siroheme biosynthesis; siroheme formation; siroheme synthesis
Parent terms: is a heme biosynthetic process
